Organism: Homo sapiens
Source: CellMarker 2.0
Tissue: Kidney
Condition: normal

Marker genes (3):
- NPHS2 (NPHS2 stomatin family member, podocin): experiment (PMID 33936064)
- PODXL (podocalyxin like): experiment (PMID 33936064)
- PTPRO (protein tyrosine phosphatase receptor type O): experiment (PMID 33936064)

Cell type: Phagocyte, Kidney
Cell Ontology: CL:0000234
Papers: A Partial Picture of the Single-Cell Transcriptomics of Human IgA Nephropathy. Frontiers in immunology 2021 (PMID 33936064)
